Organism: Homo sapiens
Source: GenCC gene-disease validity submissions

Genes (1):
- SRP54 (signal recognition particle 54): strong (autosomal dominant, Labcorp Genetics (formerly Invitae)) PMID:28972538 PMID:29914977; strong (autosomal dominant, PanelApp Australia) PMID:28972538 PMID:29914977; strong (autosomal dominant, G2P) PMID:28972538; supportive (autosomal dominant, Orphanet) PMID:29914977 PMID:30237254

Disease: neutropenia, severe congenital, 8, autosomal dominant
Identifier: MONDO:0032899
